Organism: Danio rerio
Source: FishEnrichr library Phenotype GeneRIF Predicted zscore
Set type: genes predicted for the term from their co-expression with genes already linked to it

Genes (96):
ahi1, akap12b, apela, asb11, aspm, atp2b1a, bmp2b, bmp4, bmp7a, bms1, brd2a, cart4, ccnd1, cdc25b, cdkl1, cdt1, cdx4, cep72, cetn4, cfap53, chd7, chrd, ctcf, cxcr4a, daw1,
ddx27, ddx39ab, dkc1, dld, dmrt1, dnaaf4, drc4, dvl2, dzip1, dzip1l, elavl1a, elavl2, esco2, etv4, etv5b, eve1, ezh2, fbl, foxa3, foxi1, fzd7b, gbx1, gsc, gsdf, has2,
hdac1, her1, her7, hes6, id1, ift56, kif17, lft1, mych, ncln, nipblb, noto, nusap1, oc90, odad3, piwil1, pnn, pnrc2, pou5f3, rac1a, rasl11b, rbmx, ruvbl2, sae1, sall4,
slc2a10, slc43a1a, smarca4a, smo, snai1a, snu13b, snw1, sox11b, sox3, ssrp1a, stm, sycp1, tdgf1, tmem67, ttk, ttll3, vox, vrtn, wnt11, zic1, zic2b

Gene set: roof plate
